Organism: Homo sapiens
Source: Harmonizome dataset Reactome Pathways 2024
Set type: pathway
Association: protein-pathway associations from curated pathways
Measurement: association by literature curation

Genes (43):
GNB4 ADCY7 GNG4 GNG10 GNGT2 PRKACA PRKAR1A GNGT1 RAB11FIP2 ADCY9 AVP ADCY1 GNG8 MYO5B AQP2 ADCY3 ADCY4 GNG11 PRKAR2B GNG2 GNB1 AQP3 AQP4 GNB2 AQP1
GNG5 GNB5 GNG13 PRKAR1B GNG7 RAB11A GNG12 ADCY2 ADCY6 PRKACB GNG3 ADCY8 PRKACG PRKAR2A AVPR2 GNB3 ADCY5 GNAS

Gene set: Vasopressin regulates renal water homeostasis via Aquaporins
Link: https://reactome.org/PathwayBrowser/#/R-HSA-432040
